Regulator: HIST1H2BG (H2B clustered histone 8)
Species: Homo sapiens
Database: RegNetwork

Targets (3):
RAD51B PTMA TGM2
